peptidyl-tyrosine autophosphorylation
Homo sapiens, Gene Ontology annotations

The phosphorylation by a protein of one or more of its own tyrosine amino acid residues, or a tyrosine residue on an identical protein.

Identifier: GO:0038083
Synonyms: tyrosine autophosphorylation
Parent terms: is a peptidyl-tyrosine phosphorylation; is a protein autophosphorylation
Aspect: biological process
Evidence codes: IDA direct assay; IMP mutant phenotype; NAS non-traceable author statement

Genes annotated directly (10):
- ALK (ALK receptor tyrosine kinase): involved in, IDA PMID:30061385; IDA PMID:34646012
- DDR1 (discoidin domain receptor tyrosine kinase 1): involved in, IDA PMID:21044884
- IGF1R (insulin like growth factor 1 receptor): acts upstream of or within, IMP PMID:19545541
- LTK (leukocyte receptor tyrosine kinase): involved in, IDA PMID:30061385
- MAPK3 (mitogen-activated protein kinase 3): involved in, IDA PMID:8388392
- NTRK1 (neurotrophic receptor tyrosine kinase 1): acts upstream of or within, IDA PMID:27655914 | involved in, IMP PMID:1281417
- PDGFA (platelet derived growth factor subunit A): involved in, NAS PMID:11297552
- PDGFRA (platelet derived growth factor receptor alpha): involved in, NAS PMID:11297552
- PTK2B (protein tyrosine kinase 2 beta): involved in, IDA PMID:9545257
- SRMS (src-related kinase lacking C-terminal regulatory tyrosine and N-terminal myristylation sites): involved in, IDA PMID:23822091

Complexes and other annotated entities (1):
- PDGF receptor alpha - PDGF-AA complex: involved in, NAS PMID:11297552
